Transcription factor: ZNF763 (zinc finger protein 763)
Species: Homo sapiens
Database: ChEA3 tissue library, cervix
Content: genes co-expressed with the factor in samples of this tissue

Co-expressed genes (300):
USP51 ZFP28 SLC38A11 YWHAZP6 HNRNPA3P14 GRIP1 RP3-342P20.2 NME8 RP11-1070B7.1 BEX4 UGT2B11 RP13-444K19.1 RP11-57K17.1 AC098824.6 HNRNPA1P13 FRG1BP RP11-8H2.1 RP11-115L11.1 SLC25A52 RHCE ENPP3 RP11-504P24.5 FKBP1B RPL23AP25 NAP1L2
MPO FAM89A TAL2 AL137860.1 RP1-281H8.3 TSHZ3 FABP5P12 VEZF1P1 ELAVL4 RP11-566F5.1 RPL7P37 RP11-356M20.2 RP11-344H11.5 RPL5P33 CCL13 RP11-637O19.3 RP11-77P16.1 MTCO1P4 ARL6IP1P2 RPL23P4 RP11-451M19.2 MTND1P5 CHCHD2P6 XXBAC-BPG637J10.3 RP11-70F11.2
RP11-182N22.7 CMTM3 RP11-640N20.8 RP11-541M12.3 RPS27P15 RP11-802O23.4 RP11-364P2.2 FTLP1 RPL12P43 RP11-67P15.1 EGR4 DSC1 RPL23AP96 RPL31P49 DAO AC017078.1 RPL23AP95 GRIK1 RPL12P35 ZSCAN23 RPL9P2 ANOS2P ZDHHC19 RP11-402J6.3 ANKRD66
AC133965.1 BTF3P7 CTC-329H14.1 RP4-796I17.5 SSX1 EIF4EP1 HMGB3P4 CYYR1 TMEM150B TICAM2 ANTXR2 KCNK17 RPL5P7 SYT1 EVC2 HSPD1P6 LRRIQ3 SRPX ZNF93 RP11-2J18.1 PCDHGB5 DKK3 SCOC MAP4K4 KIAA1755
REC114 CCIN SGCB CCDC8 ZNF569 PCDHGA7 TWSG1 TIMM8AP1 APOC4 ZNF658 ZNF354C ZNF491 TRAM1L1 PKIA LCA5 TOP3BP1 CLLU1-AS1 CGGBP1 NTM ZNF606 LRTM3 PRDM8 HS3ST3A1 TMX4 MOB1B
TCEAL8 CDH20 SLC4A1APP1 BMPR2 ZNF214 SLFN5 CTD-2381F24.1 GNAQ RPSAP52 SLC35D2 RP11-178C3.1 EHD3 RP11-423E7.1 LPAR1 ZNF879 ESM1 MMP14 ERICH5 LHFPL6 IFT74 HEBP2 ELK3 PCDHGC3 RPL12P33 RIN2
ARL1 SLCO4C1 IFI16 DKK1 RP11-571F15.2 UBLCP1 ELOVL4 DZIP1 RGS7 KATNAL1 ZC2HC1A INHBA IL13RA2 TRPC1 TPT1 EIF4A2P1 OSBPL8 PTGER2 ADH5 SMIM43 PI4K2B EDNRA RELL1 PCDHB6 AMIGO2
TSPYL5 SNX18 MAP10 PRKG2 ZNF730 EEA1 GALNT5 ZMYND11 BLZF2P SERINC1 RPL23AP37 RAP2A ZNF518B PTGER3 RP11-178C3.6 TSHR CLEC6A ARL6 AK3 RADX CLDN11 GADD45A SLC26A7 DYNC1I2 SLC66A1LP
NT5E VAMP4 H2BW2 B3GALNT1 XRN2 KCTD8 AIDA CD200R1 RP11-927P21.5 RPS4XP9 MAGEE1 ZNF25 ZBTB38 FEZ1 SEC24D ENPP5 PCDHGB3 SFRP1 KIF3C L3MBTL3 CCDC184 GAS2 RAB9B CPNE3 FNDC4
ACTR10 TXLNB ABCG5 CTC-425K20.1 PALM2AKAP2 NR0B1 CDH13 PCDHA11 ARFIP1 SNAI2 FAM3C RAD51AP2 ZNF287 UXS1 PCDHGA11 RP11-290O12.1 MED30 AC009237.11 SRPX2 FAM114A1 RND3 TCF7L1 TFPI2 MIMS2 COX6B1P4
SH3YL1 RNF11 SPART KLHL4 PJA1 COL24A1 ITM2B WBP1L MSANTD3-TMEFF1 LL0XNC01-240C2.1 MTMR6 MMP16 ATP10A PARD6G RHBDD1 CAMK2N1 PCDHGC5 CORO2B SOBP RPL29P19 MYO1D ADD1 TMEM230 FBXO39 CAMK2D
ACVR1C RAB23 BBS7 TENM4 FLT3 HMGB1P11 SCARB2 MAGED1 TMEM184C PLCL1 CEP170 SPIN1 PRAMEF1 RCBTB1 RET LL0XNC01-116E7.1 SEPTIN11 CCDC112 TBX18 ITGA4 CDS1 RALB RBM46 WWTR1 ZNF436
